Organism: Homo sapiens
Source: KEA3, STRING library
Content: functional partners from STRING

Associated proteins (1008):
RHOB PTPN23 DIP2B STK11 PTPN4 UBE2J1 STRADA RHOU STK32C RHOA RHEB TJP1 IL13 EPHB3 MRPL16 RAC3 STAT5B ALG1L1P PCNX2 PTPRM RHOC PDZD4 FKBP11 SLC40A1 MTOR
RGS5 BRD7 PPTC7 SKP1 CPLANE2 NME1-NME2 RGS3 PHLPP2 CDK5 KCNS1 PLCZ1 PTPRT LAMP5 DOCK4 UBE2N ZHX2 TBKBP1 FRS3 WNT1 SPRED3 PTPRE PPM1D FN1 RAB4B PLXNA4
RAB14 RAB4A KIF16B MOSPD3 PPEF1 RGS12 CASKIN2 PTPRN2 RAD51C BMP3 HSP90AA1 GDF1 PLCL1 SEMA3A EFNA5 PLCD3 RALA NR4A3 ELF2 MATK LRRTM2 GIT1 ELMO2 IGF2 ANKS1B
NHERF2 TAOK3 ASH1L LRFN1 MANEAL ATCAY UBE2E1 TRAP1 PATJ SEMA3G WNK2 TSSK4 CRK NRP1 RND3 PPEF2 ARL4D KIF1A AIRIM PPP1CB SHROOM2 PIDD1 NTN1 SOD3 RTN4RL1
RGS8 CNGB1 UAP1 GPN2 PAX6 SEMA4B OGT UBE2C MAPK15 BMP6 GOPC CNTN2 RGS7 DLG3 NR4A1 SYNJ2 ARF6 PIM2 BMP15 ATXN2 AZI2 MOSPD1 ATF6 USP32 PKLR
RGL1 SGK3 UBE2U MAPK3 ABL2 RAB12 LONRF2 RAP2B MAP3K6 ARL17B EGFLAM SLIT2 INHA ATOH7 NCK1 OMG ISL2 RAD51D DNAJC27 ANK3 ARHGDIB RALGDS SLC6A17 PI4K2A NTF4
FKBP5 RHOBTB3 NR4A2 ARL13B ZBTB18 GRIP2 CHL1 SYNJ2BP LRFN2 PAK5 RAD21L1 NEK10 DIP2C PIK3C2A GIGYF1 MIB2 A1BG-AS1 MTA3 SEMA6C RRAS RAP1B ERBIN RGS9 ZNF585B WNK4
XRCC3 DSCAM MYSM1 EFNA1 CASK DCTD TPTE2 APC SASH1 PIK3C2B SGK1 PTPRH FKBP1B HUNK RND2 TNKS2 RAP2A RAB2B BUB1B-PAK6 EPHA7 UBE2W PARD6A GRIN2B ROBO2 NRARP
SHC3 VAPA RHOT1 HSPBP1 TRPV5 LRRC4B ARL17A DERL2 SHH RHEBL1 ATN1 YWHAB ABI2 WNT5A NTNG1 SFN PPM1K LRFN5 YWHAZ PPP1CA TRRAP INPP5D LRRC7 SEMA4A IGHV4-38-2
FKBP2 TBC1D2 STK32A DLG5 NLGN2 ABL1 MAP3K5 TUBB2A EPHB6 AKT1 RAB39A TGFB2 LEFTY1 CBL TUBB4A PSEN1 CDK13 UBE2L3 VPS41 FKBP8 GDF2 VAV1 RAD51 RHOH CDK8
ATP13A4 GP1BA RHOQ SYP INPP5E RERGL CACNA2D4 UGP2 RASL10B UBE2B TRIB2 PPP3CC CYTIP HRAS PTPRF HPCA UBE2L6 PDZD7 KIAA1614 FBLN5 CLSTN2 INHBC DOK3 UBE2I ARL5A
BMP5 ANKRD61 EPHA6 STAT2 PPM1E RAP1A FRS2 ARHGEF15 DERL3 SEMA3D ARF5 SEMA3C KALRN CFL2 PLXNA3 AXL PDP1 LNX1 TGFBR3 MRAS RGS11 DCX RIT1 AP3B2 RESP18
IGHV3-11 RAPGEF1 SASH3 GRIP1 FKBP4 MYLK RHOG MAGI3 PDZD11 REC8 CAMK2G ARL14 ANK2 HSP90AB1 ATF6B NAGS RABL2A ANKRD60 DNAJC6 ANKAR ARL8A INS-IGF2 LRIT1 IL16 DUSP26
IGDCC3 YWHAH UBE2Z ANKRD65 ETNK1 BRSK2 RGS19 CNKSR1 PDPK1 RLF HPCAL4 LRRTM4 CDH1 VPS35 LDB2 APP SLC17A7 SLC35B1 SPRED2 FKBP7 NLGN3 RHOV ITPKA PPP3CA PAG1
FLT1 EFNB2 HSP90B1 ARL15 MAP2K1 PTPN22 OCRL RGS10 SEMA6A UBE2E3 SAMSN1 PAK2 UBE2T UAP1L1 NUMB FKBP15 PPP4C INHBA GIGYF2 NCKAP1L NMRK2 ARHGEF28 ALX3 ANKLE1 EVL
RHBDL1 SETBP1 PDGFA NRXN1 NME2 NAPB TNS1 PTK2 PTPRJ LRRC8A RRAD EIF4G3 RTN4R IRS4 SEMA4G INF2 MAP2K5 TEK NRGN UNC5C TPTE PTPN1 PTPRO GAS7 LRIT3
RPL10 MELK DOK6 FKBP14 ANKDD1A EFNA4 CTNND2 WDR64 PIF1 RHOT2 PTPN5 KRAS WNK3 GABRR2 SHANK2 ARL5C ASB7 RHOBTB2 GUCA1C ZNF585A CFL1 IGF1 SEMA4C PTPN12 PTPRZ1
RELN CLSTN3 ALG2 ERLEC1 DIP2A PIK3CA SHC4 DOK7 RGS6 SPRED1 AMH TAF7L RAB39B ALG1 RPL10L PPP2R2D MTA1 NME8 SAMD5 MTA2 SEMA6B DIRAS3 CDC34 JAG1 WNK1
FKBP6 PLCG2 ARL4C PERP MAPK12 ATP13A3 LRRN1 GDF6 PLXNC1 UBE2D1 TTC13 H2AZ1 USH1C IRS2 NTRK2 NME1 ST3GAL5 VAPB ANKRD17 CHKA NRXN2 GNAQ SEMA5B DSTN PTPN13
TRIB3 PPP2R5E EPHA4 RORA PLCL2 SMARCE1 RGS1 ARHGAP39 RASD2 PIM3 GRAP STK32B ARL1 RGS18 RGS20 ADAM10 CTNNB1 NEUROG1 SPEG CRKL RHBDL3 ARHGAP35 DIRAS1 UBE2D4 WAS
RABGEF1 H2AZ2 RASAL1 MAPK7 GRID2IP EGF RAB11B DMC1 SH2D1B RAC1 PARD6G SLIT3 CAMK2D PAK3 RABL2B CLSTN1 AXIN2 VASP GUCA1B ROBO1 PDZRN4 PTPRB GNGT2 PTPN21 SHC2
NCAN STAM2 YWHAQ PLEKHA7 SHC1 OLA1 DVL2 RGS4 BCAN WFDC1 MYC PDGFRB RHOD RGS13 ERBB4 ARL4A RHBDL2 ABI3 ENAH IGSF9B RAP2C SEMA3F DCN PLXND1 PTPRG
PTPRA VEGFA MAPK1 RTN4 SEMA3B ETNK2 PPM1F BMP2 RALGPS1 ZIC1 RGS2 SLF1 GCN1 TAB1 ARL10 MAPK13 CDC42 KIF19 ERAS NGFR TTBK1 MST1R BMP8A PPP2R5A GDF10
STAT1 PTPN14 PAIP1 PKHD1L1 PPP1CC PSD TNS3 BIRC6 PLCG1 SEMA6D ANKEF1 GRIN1 GRIN2A C1QL3 KDM6B TNKS FKBP10 PKM VPREB1 RERG TSSK6 GDF7 NOTCH1 PTEN PALS2
EPHB2 KIF1B DVL1 ARL3 PTPRD UBE2E2 RAC2 MSTN PICK1 RGS16 BPTF YWHAE RRAS2 RASL11A CSNK1G2 LRRTM1 MAPK6 MAP3K15 ALG11 AXIN1 CTNND1 VAV3 LINGO1 PTPRN TAF7
STAT6 SPDEF GRAPL MAPRE3 ARL8B RHOBTB1 MED12 ANKRD44 PLCH1 CD4 DUSP3 GYS1 NIM1K VAV2 EIF4G1 NLGN1 SHANK1 OS9 DGKK PPP5C EGFR RHOF UBE2G1 SYNJ1 FHDC1
EIF4G2 BMP10 MAPK4 IRS1 ROCK2 PLCB2 GRB2 CALB1 GDF11 CRX PTPRK WASL DCC DERL1 YWHAG GDF9 UBE2D2 PDZD2 RAB9A PRKAA2 TNFAIP1 MAP7D1 ARF1 MET BCAR1
SLIT1 UBE2R2 VRK2 MBD3L5 INHBB GDF5 BRD9 STXBP5L SIL1 TRIB1 EPHA8 DDR2 ELAVL4 PPP3CB PPP5D1P SYN1 RBFOX3 KDR TUBB6 DLL4 PP2D1 PTPRU ZNF622 TLX2 DLG1
PTPN7 DOK4 MASTL PLCD1 REM2 PPM1L IGLL5 ZSCAN12 ABI1 TGFB1 EFNA2 SPEN CAMK2B UBE2K UBE2S NKX2-1 PPP2R2C RERE RNF214 INPPL1 STK40 AK2 INPP5K RAB2A CNTN1
CDK12 GRAP2 PPP2R5B FKBP3 RASGRF1 MIB1 SLC11A2 DCLK1 RASL12 REM1 FRAT2 ATP13A5 PLXNA1 UBE2D3 CBLC RBM15B DSCAML1 PPP2CA EPHA3 ANK1 PTPN11 EFNB1 SDK2 RPS27A PLXNB3
FLT4 BMP7 PPP2CB ACP1 KCNV2 SH2D1A DAB2 ANKHD1 INPP5B FZD1 MAPK14 DAAM1 NCKAP1 NHERF4 ALG1L2 NRXN3 PRRT3 HTR3C SEMA5A ADAP2 GEM PARD6B PAK1 DAB1 TSSK1B
EFNA3 TNRC6C STAT5A PTPRC DPY30 HGF ERBB2 ATXN2L TSSK3 ARL9 ARL11 PIGA NHERF1 DLG4 PTPRR RNASEL SGK2 LRRC4 PPP2R5C PLXNB1 CDH17 ROBO4 RGS17 ACAP3 PTPN6
NGF NCK2 MANEA RND1 FRMPD2 EFNB3 ATP13A2 PLCB1 PAK4 SEMA4F LRP8 RALB PTPN18 ITPKB UNC13C FKBP1C TAMALIN TNS2 FLT3 CAMK2A ITSN2 ANKRD53 CIB3 ARF4 MAPK11
MAP2K2 PDZK1 ITPKC FRAT1 MAST1 PBRM1 PARD3 FAM174C PXN SLC17A6 RAD21 APC2 NTN5 MPP2 PLXNB2 CBLB ALK CALB2 STAM RBM15 ARL16 INPP5J NODAL DOK2 PPM1B
LEFTY2 MAG RAB11A KIF5A DLG2 PTK2B PLXNA2 CSNK1G1 NEUROD1 PPM1A NLGN4X CERS1 UNC13A NTNG2 NGEF TP53RK ANKDD1B IL17RD NRAS PLCB4 C8B FMN2 HELZ2 PI4K2B DIRAS2
CDH2 DAAM2 GUCA1A CDK19 SEMA4D ERBB3 DOK5 GUK1 IGHV3-15 NEO1 HACE1 LRCH4 ATP2B3 NTF3 DDR1 PPP2R5D STAT4 UBE2O PTPRS PTPN2 UNC5A TIE1 CIB2 SEMA7A TAF3
IGHV3-43D RGS21 SLC11A1 PIM1 LDB1 ILKAP BMP4 SEMA3E PLCD4 STAT3 LRGUK RHOJ FMNL1 CDH6 RYK DVL3 RASD1 HECW1 PTPN20 TNS4 PASK CHKB LNX2 TIAM1 PCDH11X
ZFYVE1 TSSK2 MED12L FKBP1A SYNPO2 EPHA2 NUMBL ZFYVE19 ISLR2 GDF15 TRAF7 PPP6C RAB25 PPM1N EPO EPHB1 INS DOK1 RIT2 CSNK1G3 TGFB3 EPHB4 CUL2 PDP2 PARD3B
ELAVL3 ARL6 FMN1 SLC12A5 PPM1G CSNK2B PRKAA1 EPHA5 ARL5B ARF3 PTPRQ CLIP4 PTPN9 WHRN PRND ROBO3 GYS2 PLCB3 FKBP9 RASL11B GDF3 EPHA1 TRIM23 BMP8B UBE2A
RGS14 INHBE CDHR1 LRRC4C AGRN ARHGEF16 GRIA1 KIDINS220 CASKIN1 RAD51B ATAD2B MPDZ SRF RAB42 PDK3 HSPG2 PDZRN3 PTPN3 EYS HGS PPP2R2A BDNF FGFR1 TMEM47 KDM6A
PLCE1 PLCH2 GAK PPP2R2B TTN ITSN1 RASL10A NCAM1

Kinase: EPHA10 (EPH receptor A10)
